phenylpropanolamine
Homo sapiens, DrugCentral

Targets (9):
- ADRA2A (adrenoceptor alpha 2A): pKi 6.56; gpcr
- SLC6A2 (solute carrier family 6 member 2): pKi 7.824; transporter
- ADRA1A (adrenoceptor alpha 1A): agonist; mechanism of action; gpcr
- HTR7 (5-hydroxytryptamine receptor 7): pKi 5.155; gpcr
- KCNH2 (potassium voltage-gated channel subfamily H member 2): ion channel
- ADRA2C (adrenoceptor alpha 2C): pKi 6.577; gpcr
- ADRA2B (adrenoceptor alpha 2B): pKi 6.398; gpcr
- SLC6A3 (solute carrier family 6 member 3): pKi 7.166; transporter
- CHRM1 (cholinergic receptor muscarinic 1): pKi 5.171; gpcr
